hepatic artery
Mus musculus, Alliance of Genome Resources curated wild-type expression

Identifier: EMAPA:17859
Parent terms: is a artery
Aspect: anatomical structure

Genes expressed here (6):
- Hspg2 (perlecan (heparan sulfate proteoglycan 2)): (TS28, immunohistochemistry) PMID:9337134
- Vegfd (vascular endothelial growth factor D): (TS25, RNA in situ) PMID:9622638
- Csrp2 (cysteine and glycine-rich protein 2): (TS24, RNA in situ) PMID:11748300
- Srf (serum response factor): (TS28, immunohistochemistry) PMID:19205030
- Procr (protein C receptor, endothelial): (TS28, immunohistochemistry) PMID:12195698
- Pdgfra (platelet derived growth factor receptor, alpha polypeptide): (TS22, RNA in situ) PMID:7502236
